Epidermodysplasia Verruciformis 3
Homo sapiens, Rat Genome Database disease ontology annotations

Identifier: DOID:9006571
Synonyms: epidermodysplasia verruciformis, susceptibility to, 3; EV3
Parent terms: is a epidermodysplasia verruciformis
Evidence codes: IAGP association of genotype and phenotype

Genes annotated directly (1):
- CIB1 (calcium and integrin binding 1): IAGP from ClinVar; IAGP from ClinVar PMID:16199547; IAGP from ClinVar PMID:25741868; 1 more | susceptibility, IAGP from OMIM
